KLHDC7B (Homo sapiens): relations recorded in curated interaction databases

KLHDC7B interacts with A1CF (IntAct/BioGRID) [PMID 32296183]; BHLHE40 (IntAct/BioGRID) [PMID 32296183]; CFTR (IntAct) [PMID 35156780]; DTX2 (IntAct/BioGRID) [PMID 32296183]; EPHB6 (IntAct/BioGRID) [PMID 35384245]; ESRP1 (IntAct/BioGRID) [PMID 32296183]; FNDC3B (IntAct/BioGRID) [PMID 32296183]; HNRNPUL1 (IntAct/BioGRID) [PMID 32296183]; LIMS3 (BioGRID) [PMID 32296183]; LIMS4 (IntAct/BioGRID) [PMID 32296183]; MAPRE3 (IntAct/BioGRID) [PMID 32296183]; NFYC (IntAct/BioGRID) [PMID 32296183]; NUDCD3 (IntAct) [PMID 25036637]; PATZ1 (IntAct/BioGRID) [PMID 32296183]; PHC2 (BioGRID) [PMID 32296183]; POGZ (IntAct/BioGRID) [PMID 32296183]; QRICH1 (IntAct/BioGRID) [PMID 32296183]; RBPMS (IntAct/BioGRID) [PMID 32296183]; RBPMS2 (IntAct/BioGRID) [PMID 32296183]; RHOXF2 (IntAct/BioGRID) [PMID 32296183]; SMUG1 (IntAct/BioGRID) [PMID 32296183]; SPMIP9 (IntAct/BioGRID) [PMID 32296183]; TBX6 (IntAct/BioGRID) [PMID 32296183]; TLE5 (IntAct/BioGRID) [PMID 32296183]; TP53BP1 (IntAct/BioGRID) [PMID 32296183].
KLHDC7B interacts with WWOX (IntAct/BioGRID) [PMID 32296183]; ZC3H10 (IntAct/BioGRID) [PMID 32296183].